microRNA set: NONHSAG047547
Species: Homo sapiens
Database: miEAA, NPInter mature

microRNAs (4):
- hsa-miR-182-3p
- hsa-miR-1251-5p
- hsa-miR-1298-5p
- hsa-miR-382-5p
